Organism: Homo sapiens
Source: GenCC gene-disease validity submissions

Genes (1):
- DGCR8 (DGCR8 microprocessor complex subunit): limited (autosomal dominant, PanelApp Australia) PMID:31805011

Disease: schwannoma
Identifier: MONDO:0002546
